Organism: Mus musculus
Source: Alliance of Genome Resources curated wild-type expression
Aspect: anatomical structure

Genes expressed here (4):
- Fgfr2 (fibroblast growth factor receptor 2): (TS23, immunohistochemistry) PMID:12644244; (TS20, immunohistochemistry) PMID:12644244
- Fgfr1 (fibroblast growth factor receptor 1): (TS20, immunohistochemistry) PMID:12644244
- Fgfr4 (fibroblast growth factor receptor 4): (TS20, immunohistochemistry) PMID:12644244
- Fgfr3 (fibroblast growth factor receptor 3): (TS20, immunohistochemistry) PMID:12644244; (TS23, immunohistochemistry) PMID:12644244

Structure: 4th ventricle choroid plexus stroma
Identifier: EMAPA:37039
Parent terms: is a choroid plexus stroma; part of 4th ventricle choroid plexus
